Organic mood syndrome
Homo sapiens, Enrichr library Rare Diseases GeneRIF ARCHS4 Predictions

Set type: genes associated with a disease
Resource: https://www.ncbi.nlm.nih.gov/gene/about-generif

Genes (200):
ABCC3, ABTB1, ACAA1, ACE, ACSL5, ADAM8, ADGRE1, ADGRE2, ADGRE3, ADGRE5, ALDOB, AMN, ANPEP, ANXA11, AOAH, AOC1, AP5B1, APOA4, APOBR, AQP9, ARAP1, ARHGAP27, ARRB2, ARSA, B3GNT3,
B3GNT8, BAIAP2L2, BCL3, BTNL3, BTNL8, C5AR1, CALML4, CASP4, CASP5, CCL15-CCL14, CCR3, CD164, CDH17, CDHR2, CDHR5, CDX1, CDX2, CEACAM3, CES2, CFP, CHP2, CHST15, CIDEB, CLCA1, CLRN3,
CPPED1, CREB3L3, CSF2RB, CTSS, CXCL16, CXCR1, CXCR2, CYP4F12, CYP4F3, CYTH4, DGAT1, DOK3, DPEP1, DPEP2, EFHD2, ENTPD8, EPS8L3, EVI2B, FABP1, FCGRT, FCN1, FFAR2, FMNL1, FPR1, FPR2,
FRAT1, GCNT3, GLT1D1, GLYCTK, GPA33, GPSM3, GSTK1, GUCA2A, GUCY2C, HCK, HHLA2, HKDC1, HLA-A, HLA-B, HLA-C, HLA-E, HNF4A, HSD11B2, HSD17B11, ICAM3, IFNGR2, IL10RB, IL13RA1, IL17RA, IL6R,
IRF1, IRF9, ITGAX, ITM2B, KCNE3, KCNQ1, KHK, KLF5, KRT20, LGALS4, LGALS9, LILRA2, LILRA5, LILRA6, LILRB2, LILRB3, LITAF, LRG1, LRP10, LRRC25, LYN, MALL, MAPK13, MEFV, MEP1A,
MGAM, MISP, MOGAT2, MTMR11, MUC13, MVP, MXD1, MYD88, MYO1A, MYO1F, NAAA, NADK, NCF2, NCF4, NFAM1, NHERF4, NR1H4, NR1I2, OSCAR, P2RY13, PHGR1, PILRA, PLB1, PRAP1, PRKCD,
PRR15L, PTAFR, PTPRH, RAB43, RASGRP4, RHOG, RNF149, RNF19B, RPS6KA1, SDCBP2, SECTM1, SELENOP, SERPINB1, SIGLEC9, SIRPB1, SIRPB2, SLC12A6, SLC39A5, SLC43A2, SLC51B, SLC7A7, SPI1, SQOR, STXBP2, TBXAS1,
TCIRG1, TLR2, TLR4, TLR8, TMBIM1, TMEM127, TMEM54, TMEM82, TNFAIP2, TNFRSF10C, TNFRSF1A, TNFRSF1B, TNFSF10, TRIM14, TSPAN8, TYMP, UNC93B1, USH1C, VASP, VIL1, VILL, VNN1, VSIR, WAS, ZG16
